# O76216 (part 2 of 2)

Organism: Drosophila melanogaster
Source: GTRD 18.06
Method: at least one ChIP-seq meta-cluster of the factor in the promoter, -1000 to +100 bp from the transcription start site

Bound genes, continued:
CG10413, FBgn0266421, asRNA:CR44030, CG14074, CG8814, Invadolysin, CG45067, CG1440, RhoGAP54D, lncRNA:CR46064, Fer2LCH, pre-mod(mdg4)-G, uzip, scaRNA:MeU5-C46, asRNA:CR44807, Kmn1, Map205, Srrm234, tin, rnh1, SWIP, TBPH, CG11779, CG4896, FoxK,
Gadd45, CG32772, e(r), NP15.6, Nubp2, tRNA:Arg-ACG-1-8, PpV, CG1542, Bre1, GstZ2, IFT43, wrd, mrj, Xbp1, lncRNA:CR44092, Rsph3, Nmda1, CG18418, vig, CG17544, Nup154, Neos, CG7519, eIF2A, Flad1,
lncRNA:CR44938, CG44249, tank, CG42500, CG17141, mats, CG11095, frj, Nf-YB, Psf1, zda, MED19, CG10232, lncRNA:CR43256, CG6310, toc, lncRNA:CR44833, CG33096, Dpit47, ash2, GCS1, Rpn10, CG31601, Ir56e, wisp,
snoRNA:Or-CD11c, tow, CG31637, CG6180, lncRNA:CR45463, Set1, Use1, bol, Mdh2, CG8414, Naa80, CG13018, spdi, CG13810, TM9SF4, CG31674, Fuca, mRpL28, HP5, Usp20-33, CG11596, CG31036, FBgn0265191, Arf6, RpS27,
CG11722, CD98hc, HnRNP-K, ced-6, CG8833, ND-13A, CG31195, CG32547, CG5877, nod, srl, lncRNA:CR44939, noi, CG33228, CG8366, SppL, sif, Nup37, CG11307, CG18661, obst-E, Hers, Pglym78, eIF1, CG32267,
FBgn0265193, UQCR-6.4, CG14810, egh, pre-mod(mdg4)-N, Sirt1, CG15544, CG45060, twin, meigo, Tbp, CG5854, Mgstl, CG10949, crb, mRpL30, mRpL51, Rpn9, oaf, LpR1, Abl, Nrx-IV, Su(Tpl), dsh, CG31510,
ari-1, comt, CG34002, Dsor1, U2A, sds22, exu, CG31098, RpL24-like, CG11791, fab1, Spn28Db, lncRNA:CR42646, Atg16, AP-1gamma, ScsbetaG, CG12096, RagC-D, DnaJ-1, mir-34, snoRNA:291, Prosap, sli, LeuRS, lectin-24Db,
melt, CG45088, Cep164, CG11999, lncRNA:CR31840, CG11007, CG31156, thoc5, Rrp45, mir-4981, tRNA:Asp-GTC-1-4, CG10376, CG32301, Sarm, Alr, Rpn8, TfIIFbeta, T48, Dph4, dib, eIF5, PIG-B, Akr1B, CG42353, fs(1)h,
CG8478, asRNA:CR44375, CstF64, spir, Sbf, CrebB, RpS4, CCT8, P5cr-2, CG33346, Nsun2, lncRNA:CR44652, CG17776, CG12325, CG13690, Osbp, Nop56, hyx, Lrch, Cln3, mfrn, eEF1beta, bt, Lectin-galC1, DNAlig1,
CG6282, tRNA:Leu-CAG-1-1, fal, MED23, Rnf11, asRNA:CR32224, Cnb, RpL30, TyrRS, tRNA:His-GTG-1-2, sky, CG32318, dpa, CG34315, CG3556, Oatp58Dc, CG5478, CG14757, Rala, Prp40, Dbp80, Rae1, pix, FBgn0031842, Miga,
CG11825, LysB, Mi-2, Vha100-4, FucTB, CG2924, Diap2, CG15118, CG3702, Hcf, CG43954, CG12991, frtz, cyp33, kuz, Polr1A, cold, Spps, CG12219, Not10, RpS14b, pzg, CG6426, sstn, alien,
Mfap1, CG8128, MetRS, Trp1, CNBP, phr6-4, Vm32E, CG6933, CheB42c, snoRNA:Psi28S-1232, FBgn0032361, CG14252, CG2321, CG7655, Grx1, Coq7, slv, Eglp4, BCAS2, Klp64D, CheA56a, CG31789, CG3281, snoRNA:Me28S-C2645a, ana3,
Nup358, beta-Man, mbo, CG31998, Deaf1, mtgo, CG33494, CG1792, PPP4R2r, snRNP-U1-C, COX6B, prd1, E2f1, mim, lsn, Cont, CG10853, Pino, CG13185, sea, CG10418, CG11263, FBgn0265625, gpp, vls,
Rcc1, ear, Membrin, CG17721, Lk6, snz, msk, CG11180, CG8249, pug, Cbp20, CG7785, H2.0, Abp1, CG43167, Uhg2, CG4853, snoRNA:Me28S-G3081a, lili, lncRNA:CR44209, scaRNA:MeU5-G38, dco, CG42535, mus301, Eps-15,
asRNA:CR45873, CG46311, osy, CLIP-190, snoRNA:Psi18S-1086, trio, Arp3, nocte, Stlk, CG5439, stai, pre-mod(mdg4)-Z, RpL23, FBgn0040813, CG7137, mTTF, Pex2, Zwilch, rod, rush, srp, CYLD, CG18170, bonsai, lncRNA:CR45297,
CG9920, janB, cathD, Prosbeta1, CG5934, snoRNA:Or-aca2, qless, Polr2J, msi, CG9801, CG6791, tko, CG18081, PIG-T, Arpc5, mRpL37, CG42306, CG9098, borr, Abcd1, Ino80, promL, Rich, slmo, CG33307,
CG15629, Sk2, ArgRS-m, CG8230, Caf1-180, snRNA:U6:96Ac, CG1571, Zip48C, gro, CG6843, CG17754, CG4984, Pof, CG7029, pre-mod(mdg4)-AA, Pat1, HLH4C, Cdc7, nero, Wee1, mars, mnb, CG31793, CG13982, CG30020,
CG10947, tRNA:Phe-GAA-1-5, larp, JMJD6, pll, CG8441, f, Spec2, Snx16, CG33155, Gr63a, CG43210, snoRNA:Me28S-A2113, qtc, CG6345, CycD, Ir76a, lost, Nct, Pgd, CG30103, CG6294, eIF4B, CG7275, Sec61alpha,
Lasp, svp, slmb, CG16868, Unc-115a, nmo, CG4880, RpL17, Pgant5, Hpr1, snoRNA:Me18S-G1620, foxo, CG8818, HisCl1, lncRNA:CR44536, Polr1H, CROT, Eip63E, CG8673, CG14543, Vha26, CG7133, CG42837, lncRNA:CR45421, CG1840,
alpha-Est9, snoRNA:Me18S-A1576, Galphaq, eIF2alpha, Rab19, Ip259, vari, vas, CG32176, lncRNA:CR44315, cpo, mRpL13, GstO2, CG13284, Sulf1, SmB, Tom7, CG6511, Mybbp1A, lncRNA:CR44727, asRNA:CR45714, sima, acs, CG8768, CG1998,
CG33721, Rca1, asRNA:CR46261, bc10, fra, eIF4H1, dimm, Dif, CG8635, Kank, CG6171, CG2701, lncRNA:CR32027, siz, CG6805, CG7914, CG6928, RpL23A, CG34117, mir-9384, Fer1, stck, Dlg5, Uba1, CG43229,
wls, CenB1A, TfIIB, Sou, snoRNA:Me28S-C3420a, IFT57, PolE4, QIL1, ATPsynG, Dyb, Gli, FBgn0284250, CG32767, Strip, tRNA:Arg-ACG-1-6, CG12608, tant, Taf9, bel, Acn, alph, pinta, ck, lncRNA:Hsromega, Patronin,
yellow-h, jvl, Dbp21E2, CG4714, pod1, RpS19b, SCCRO3, CG15012, CG14244, ldbr, CG1628, Khc-73, Bgb, disco, mRpS6, Rad17, Usp7, mRpL34, lncRNA:CR44458, RpL37-1, Coq5, Ant2, NLaz, CG9344, CG6236,
CG44774, CG5567, Ras85D, SNRPG, CG9988, CG13321, Coq2, robo1, santa-maria, CG5516, lncRNA:CR44284, Ufsp1, babo, Apc2, qkr58E-3, prel, Spc25, CG30015, Snoo, CkIIalpha-i3, Vti1a, mRpL39, CG12698, Mms19, GstE1,
CG8837, tRNA:Ser-GCT-1-1, ftz-f1, RYBP, Hip1, Mul1, ens, CG9933, CG18011, Gint3, CG15024, HSPC300, bbx, nonA-l, mip120, Rfk, raskol, CG13004, CG8326, snRNP-U1-70K, RpL35, FBgn0021818, wdb, eRF1, Bub1,
htt, lncRNA:CR45339, RapGAP1, CG1360, lmgA, Drsl4, park, Alg9, CG1703, Cks85A, GIIIspla2, CG6497, CG6878, CG30349, CG43737, RecQ4, Cdc16, Exd2, GXIVsPLA2, asun, CG5043, CG8839, Galphao, Ube4B, CG8788,
CG8841, rdgA, CG5757, CG4679, Rpp21, lncRNA:CR45517, AnxB11, Idh3b, Klc, rictor, CR14117, trbd, bark, lncRNA:CR45277, RpL5, CG42637, UbcE2H, CG9171, cl, CG11247, Boh2, CG32814, Cks30A, Cyp6a8, Ankrd49,
Su(dx), Pop4, enok, Vps4, RpL40, garz, CG14852, CG13192, DCTN6-p27, ver, p38a, Abcd3, Upf2, CG34334, p120ctn, lncRNA:CR43830, Ent1, CG12194, Srp54, bocks, scny, ClC-b, sl, CG44303, Nep1,
CG11099, sturkopf, CG11362, CG34284, Kua, pen-2, wac, lncRNA:CR43144, Tnpo, CG31955, CG3788, nonC, atl, e(y)3, CG4768, WASp, Pstk, CG34299, Yip1d1, CG8870, Tpst, Utx, cona, CG16903, BicC,
FBgn0261353, Idgf5, didum, bs, beta-PheRS, Vha36-1, CG33090, esc, CG1941, CG9784, Mbs, CG4927, Cortactin, Tim23, Cdk7, PolZ2, Mlf, hay, tRNA:Trp-CCA-2-3, CG7720, amon, f-cup, nanos, CG42324, Ocrl,
CG4098, Ent2, CG10431, CG10332, CG32554, CAHbeta, Pbp45, CG12986, CG14194, CG8520, Moe, CG12643, FBgn0086082, Mettl3, CG43062, LRP1, CG1172, lok, CG31776, Wdr62, tzn, Oseg5, FucT6, Stat92E, Etfb,
Ets96B, mRpL50, CG14230, neur, CG42404, CG7650, Setd3, lncRNA:CR45472, Pfdn2, puc, CG3909, hiw, PIG-H, RabX6, CG14629, CG13170, Mps1, Ssl, CG10185, CycC, Ublcp1, FBgn0033465, CR43142, MED14, PolD1,
TP53INP, Ets97D, vsg, aop, CG2680, DIP-epsilon, scramb1, CG17625, EndoB, lncRNA:CR43892, CG12343, dop, CG6443, Xport-B, Arpc4, Art1, CG14969, EloC, ND-19, gish, cal1, ppk29, bys, CG33941, a6,
CG10445, AGO2, CG10809, beta-Spec, asRNA:CR43933, asRNA:CR46082, CG9205, Isha, RpL10, crc, lncRNA:CR45430, Pp1alpha-96A, zpg, Pk34A, CG7272, feo, cyc, CG3168, lncRNA:CR45215, Roc2, Aldh7A1, Nedd8, Pfdn1, IntS8, Nasp,
RabGGTa, CG6685, CG2246, VhaM9.7-c, CG31111, CG4942, Cpr62Ba, CG10737, CG34323, pira, CG14907, sigmar, CG10324, CG13876, Ddx1, CG5194, l(3)neo43, wapl, eIF1A, Lcp3, Hmu, CG13344, CG17834, Sfxn2, CG4991,
hppy, lncRNA:CR40172, CG8195, CG43317, dome, CG12391, Slu7, sncRNA:838, CG10660, Vamp7, MFS16, Chc, Ntf-2r, Ilp5, Lipt1, anne, CG4476, CG2100, spoon, eIF2Bgamma, CG11367, PIG-Wa, PrBP, Cep97, CG34039,
CG33474, CG4572, ORMDL, Mdh1, CG8046, tw, mbc, scra, Vps20, CG14722, Alg7, tinc, RpL27, CG11267, Bro, SLO2, asRNA:CR45778, lncRNA:CR46206, Usp39, FBgn0259704, CG10874, CG7218, ND-AGGG, CG43886, E(spl)mbeta-HLH,
Yod1, CG14650, CG9356, CG32706, lncRNA:CR44441, Ipp, HP1c, lncRNA:CR44410, CG11089, Erasp, put, CCT7, CG30076, CycT, Arc42, asRNA:CR43481, CG34290, ZAP3, CG4646, Alh, CG2186, Jarid2, CG42526, Gga, CG8093,
CG9662, CG32425, Galphas, polo, Axn, PIG-A, dah, Trmt6, CG15027, Cpes, VhaPPA1-1, CG10366, Arfrp1, BBS1, CG42518, kipf, UQCR-Q, Mink, sals, Phax, ex, rut, Nup98-96, dbr, mthl9,
CG15279, Bmcp, Fitm, wrm2, MED22, HemK1, nolo, snoRNA:Me28S-A1322, lncRNA:CR44556, msd1, asRNA:CR44992, Sar1, CG30059, CG5112, NijB, CG2004, CG7460, spin, rdgBbeta, CG8924, CG3253, Golgin104, lncRNA:CR45583, smash, MFS15,
ckn, Dhx15, CG45080, CG43346, pths, lncRNA:CR44831, HDAC4, EMRE, CG17996, lncRNA:CR43918, ghi, CG4069, Caf1-55, RpL35A, dup, CG3760, ksh, Nup205, Grx5, Skp2, SmD2, Ns2, CG15308, asRNA:CR44866, Cmpk,
sug, Nle, sgg, thoc6, Naa60, Gp93, Josd, CG1943, CG6277, Rga, CG11537, eEF2, Nepl8, Src64B, CG14710, Sap30, Trs23, CG42238, CG31743, Fkbp12, SCCRO, Ptpa, CG43658, Rbf, CG42331,
mad2, GlcT, Trs31, CG9391, CG46303, Ugt303B2, TTLL5, CG5068, lncRNA:CR46257, CG14480, asRNA:CR45925, CG31109, lncRNA:CR42657, FBgn0264741, FBgn0033356, PIG-X, tRNA:Pro-TGG-1-5, CG43348, CG31612, tRNA:His-GTG-1-3, MAGE, CG12929, Jasper, mRpL1, mRpL53,
Optix, AdipoR, Gclm, CG7646, CG3770, CG14762, gny, CG7857, Reck, Ide, CG17219, Nup75, GCS2beta, Dref, CG34330, CG3163, RpL13, CG7156, Dbct, Cul3, Smn, CR33221, CG17982, asRNA:CR45281, CG5793,
Oda, CG3632, Ifrd1, Lac, tRNA:Pro-CGG-2-3, GstE3, lncRNA:CR43911, Nadk1a, kud, CG2691, EMC1, CG13689, Ns1, RpL9, asRNA:CR44987, ATPsynF, CR18166, Tis11, PRAS40, CG43089, PolrMT, rogdi, BORCS7, 14-3-3zeta, schlank,
Nxt1, CG30001, CG32099, CG17597, lig, RpS29, wap, CG9328, RpS23, Ykt6, PICK1, Mctp, magu, Rpt6R, Lipt2, CG42846, CG33493, ken, Vps15, CG45086, Pdhb, CG15528, CstF50, bwa, pnt,
amx, CG7006, CG15465, mRpL32, CG9626, Dcr-2, CG40191, mRpS18A, psq, CG1582, CR43727, CG46320, EMC4, CG13445, CG9577, Gen, CG32264, lncRNA:CR44539, 14-3-3epsilon, Kat60, Blos1, Sting, CG43867, lncRNA:CR45939, asRNA:CR45131,
CG31457, mute, AIMP3, CG42394, IntS2, Orc4, CG15754, Hs6st, Caper, CG1648, Vrp1, wrm1, RpL34b, CG33331, asRNA:CR45912, Su(fu), Shrm, PolE2, CG7523, Hrs, CG13484, CG1785, CG18048, mAcon1, CG2681,
CG6051, CG30156, TfIIS, CG10467, Septin1, CG5937, CG9667, epsilonCOP, CG8086, Npc2b, Tcs3, FeCH, DptA, Remo, Hr39, sqh, ENGase, Mo25, CG5953, Tapdelta, lva, CG12917, CG13996, Chro, Fpps,
CG12288, Ntan1, ND-ACP, Argk1, eag, TTLL4A, lncRNA:CR43836, lncRNA:CR45530, PVRAP, Hr78, CG3408, CG12702, Lcp9, CG32107, CG15517, Shab, Vps16A, CG11807, GstD2, DppIII, CG7739, NHP2, Pcl, Bruce, prtp,
mRpL38, CG34179, asRNA:CR44431, Akt, Top3beta, CG11122, Nup43, Polr2H, Gr97a, Meltrin, CG43897, glo, Hen1, CG10038, CG5758, CG31100, Vhl, Vav, Pi4KIIIalpha, MCTS1, Uhg1, pad, omd, CG8389, CG32599,
CG8149, CG31908, cav, Tsp97E, Eaf, SA1, Brf, FBgn0029082, Nca, LSm-4, CG10165, CG11125, pre-mod(mdg4)-K, mia, Scgbeta, CG9150, vig2, Fntb, CG17375, Pif1B, Atg5, CG42245, pre-mod(mdg4)-P, mTor, qkr54B,
CG6299, FBgn0261014, CG8838, CG14275, Slc45-1, MED27, Rpt5, Poc1, Mocs1, mRpL20, XRCC1, beta4GalNAcTA, CG8204, Spn42De, mRpS18B, mir-4942, tRNA:Ser-TGA-1-1, Myo61F, Oli, Adss, CG17683, CG44000, CG14174, CaBP1, BORCS5,
IntS14, Xpd, Tango2, CG2993, ap, eIF3d1, Pcyt1, CG11586, AspRS-m, CR44383, CG2082, Wnt5, CG12159, glob3, Ts, CG13016, lncRNA:CR45284, cib, CG12811, CG33269, Slh, CG11583, asRNA:CR45874, asRNA:CR45528, Fis1,
krimp, Ptp52F, CG12863, Inx5, CG5946, Nup188, jp, Uqcc1, CG12016, Arpc2, Arp5, Mgat2, FBgn0265434, CG2247, Epp, Dyrk2, CG11777, CG5708, MESK2, Obp93a, CG12054, Gdh, CG9752, CG16888, CG14933,
Dpck, vimar, capu, CG6726, Adk2, CG3224, CG14721, GlnRS, CG5390, Mlh1, cm, tRNA:Ser-TGA-2-1, CG10898, CG5080, CG6689, DIP2, shg, dos, ocm, lbe, Hk, CG3198, Tmx3, CG3548, Actbeta,
CG11593, pre-mod(mdg4)-O, CG7546, CG15386, clu, CG31125, sra, Mocs2B, CG33107, ATP7, RpS17, Met, CG17528, Zip99C, apt, CG34054, GstD11, CG10939, snoRNA:Me18S-C419, FBgn0035707, Strump, CG46306, tRNA:Phe-GAA-1-4, Calr, Smyd4-4,
Topors, lncRNA:CR43686, cid, Trxr1, sd, CG6324, Rh4, CG34140, mh, Ald1, CG3726, Hmr, CG11127, CG6766, CG17636, CG3939, snoRNA:Psi18S-525a, CG16935, HEATR2, IntS10, Dh31-R, Acyp, Sras, CG13204, GatA,
S1P, U4-U6-60K, CG6293, Stam, CycG, CG3589, Mkk4, asRNA:CR45009, atms, Idh, Nopp140, pygo, mRpL55, casp, Lnk, c(2)M, CG6421, Ice2, upSET, Akap200, tRNA:Thr-AGT-1-2, scaf6, jing, CG8915, CG14630,
CG14232, CG7289, Ing5, CG10011, CG6154, sNPF, Fam92, aurB, Hsp60A, Pp2A-29B, CG5770, Alg13, Brca2, asrij, Pop5, mei-41, Nin, cwo, Uch-L5, Pdha, tRNA:Pro-CGG-1-1, CG30427, CG12766, Polr2G, Cyt-c1,
CG34174, asRNA:CR46005, Rpn11, mRpL49, CG11560, Spt7, san, Eno, CG33523, enc, Nelf-E, CG3748, THADA, CG6340, CG30383, CG44004, CG6428, RpLP0, CG46312, AMPdeam, AMPKalpha, CG3609, dre4, MED11, CG6729,
CG33169, tRNA:Ala-AGC-2-8, tRNA:Ser-AGA-2-5, mRpS26, twz, Hydr1, spen, Cad74A, lncRNA:CR33942, ND-75, CG8460, Golgin84, CG12520, CG7906, CG1354, Ugt36F1, Gprk2, Herc4, mle, Mrm2, CG3902, FBgn0015393, Cipc, Ir60b, ND-20,
CG2059, CG11983, aus, CG32249, PNKP, CG5577, CG7083, ApepP, twe, Pop2, TAF1B, CG8135, Diap1, CG12848, lncRNA:CR44589, FBgn0264751, CG2889, PDCD-5, KrT95D, RhoBTB, Mob2, mys, CG1236, CG11920, P5cr,
Vps37B, Cda5, mdy, CG18731, mir-303, mri, PyK, Mkp, Usp16-45, CG31224, CG9951, CG12099, Pkn, Ku80, Atg6, Vps13, Elys, Mtr4, retn, YME1L, VhaAC45, Rpt2, fand, Rok, asRNA:CR44067,
ZIPIC, Adk3, arx, CG17078, lncRNA:CR44576, PIP4K, lncRNA:CR46022, sncRNA:CR43603, Krn, mthl2, CG13028, Zw, drk, CG9166, Galphai, Nup214, CG8399, CG5131, NUCB1, Alg11, CG14196, hpRNA:CR18854, cdi, Tusp, FBgn0039177,
RpL29, Fur1, fs(1)M3, FBgn0030294, snama, CG10681, CG32365, Cyp6a16, lncRNA:CR45422, Pi3K21B, Itgbn, Apl, chb, CG30484, fu, Vha13, Gs1, Cmtr1, Glt, Ttc7, snoRNA:Me18S-C1366, CG42371, ova, arm, FBgn0038035,
CG44002, PolE1, CG12877, CG31223, Hpf1, Pka-C1, CG3764, CG10195, 128up, Gnptab, Rab5, CG42375, Ythdf, Pdp, ClC-c, CG1492, Pfdn6, mir-995, anchor, Alg10, Sbds, CG5199, tamo, Nf1, CG14187,
mir-4974, Oga, tRNA:iMet-CAT-1-5, HmgZ, CCT3, Lamp1, CG45085, x16, mxc, CG1983, ave, imd, CG4390, CycB, CG11110, CG34280, Ugt36A1, CG5742, Vps50, CG10555, Rm62, cindr, tRNA:Ala-CGC-1-3, SERCA, lncRNA:CR44503,
UQCR-C1, Pex10, ea, PCNA2, snoRNA:Psi28S-2562, CG11456, CG13014, lncRNA:CR43242, Ire1, Cnx99A, Jupiter, SCaMC, snoRNA:Or-CD8, CG31249, mei-218, CG15443, CG6420, CG11279, asRNA:CR45481, Prosbeta5, CG15877, Ccm3, egg, Wdr92, cert,
Tgi, wgn, csw, loco, CG4612, CG9853, CG3277, RNASEK, RhoGAP1A, smg, CG8785, Zmynd8, CG42714, CtsL4, Uch, Vha16-1, Lrr47, CG2685, ox, Pgls, cuff, CG11975, CG11617, grn, Ski6,
Hnf4, CG3308, lncRNA:CR45638, Snx27, Sse, CG17145, CG43324, Klp10A, Fcp1, stc, Glyp, RhoGAP5A, Sytalpha, Pex13, CG12171, CG8950, Tasp1, CG11454, Fancd2, CG9427, side-II, Hn, RanBPM, Panx, Mat1,
CG32537, PheRS-m, CG7379, CG6040, snoRNA:U3:54Aa, Prosbeta6, RpL4, CG13293, BuGZ, REPTOR-BP, Cbp80, CG1750, Trpm, Tbc1d15-17, LIMK1, CG9132, or, ttk, CG45087, DCP1, boca, CG10927, brv3, alpha-Est1, CG11396,
Vps45, fest, Csk, GILT1, gig, CG15601, CG5004, Kdm4B, CG4294, Agps, Uba4, Sbp2, Kyat, CG3847, CG5731, RpL18, Larp7, ZnT35C, Bet3, Tep1, TfIIEalpha, CG14053, Rab30, Fatp1, Dp,
CG7227, l(3)05822, L2HGDH, Grip163, CG15739, CG5510, Slik, SH3PX1, lncRNA:CR45660, Ctl1, Sirt6, CG2712, CG32452, aub, Lnpk, Dph2, CtBP, CG7246, Dpm2, Dim1, CR18275, CR43158, CG7506, CG5447, CG8306,
lncRNA:CR44302, lncRNA:CR45966, CG10341, GPHR, CG6230, Cftr, CG3984, vito, Pldn, eIF2Balpha, Gcn5, CG13551, galectin, Rpn5, CG2608, CG6574, CG2698, Usp14, lncRNA:CR44966, CG6961, CG31798, CG7457, Lamtor2, CG42697, Dok,
dgrn, CG5902, snoRNA:Me28S-A774b, CG34163, eIF2Bepsilon, lncRNA:CR44986, CG1304, CG3663, Fem-1, lncRNA:CR46086, CG34150, UK114, CG7408, Tig, CG11360, FBgn0265185, chn, Pc, kri, Hsp23, Eph, l(3)72Dn, InR, bora, CG17778,
CG3107, Bka, Myo31DF, His4r, CG44008, Prosalpha2, lncRNA:CR45632, CG6885, unc-4, del, Phae1, lncRNA:CR45431, ATPCL, CG12499, TwdlG, ND-24, CG10804, CG7692, Txl, FBgn0028974, Ankle2, CG30289, Prx4, Mct1, CG3448,
CG8620, CG3631, Caf1-105, MtnA, CG6700, ATPsynC, CG7745, CG8031, mtSSB, Pur-alpha, pcs, sktl, Sf3b1, Cog4, lncRNA:CR43654, Raf, CG17652, Dbp73D, CG5180, RpL22, Pus1, CG11882, CG31886, Reph, CdGAPr,
CG13248, yps, corn, Vha100-2, Mical, CG5885, blp, Nsf2, PPP1R15, snoRNA:Psi28S-2648, SpdS, spidey, lncRNA:CR44551, CG16812, Got1, RhoGDI, Klp98A, cbc, lncRNA:CR43765, CG10936, CG16865, snoRNA:Or-CD11b, Claspin, asRNA:CR44989, CG8001,
CSN3, CG6695, Reg-2, CG10026, Uev1A, blw, EMC8-9, CG18262, CG31855, lncRNA:CR45298, ACXD, HIP, CG18343, lin, CG3520, ssp6, Pex19, Prosalpha6, Bdbt, MED6, Mvd, sunn, Cyp12b2, lncRNA:CR45321, CG15747,
FBgn0262511, RanGAP, crol, Secp43, CG34447, snoRNA:Me18S-U1356c, CG8173, Atg4b, CG13097, RpS16, Sry-alpha, Mppe, Gapvd1, Ssadh, Mpcp2, Mcm5, FBgn0264740, CG18586, CG8944, Cyfip, ifc, CG10516, lncRNA:CR44662, CG30120, Usp2,
Smyd4-1, MED26, CG14893, CG4972, Sec24CD, RAF2, CG34203, plx, Ranbp16, Hmgs, CG14411, CG7530, CG5787, tHMG1, CG14355, bam, CG6937, Hel89B, E(var)3-9, CG6770, CG15375, tth, Snx21, asRNA:CR46067, CG12112,
Bx, fwd, Cpr49Ab, CG6006, dachs, CG32202, GramD1B, CG12395, drongo, lncRNA:CR43835, CG1103, CG6693, tRNA:Ala-CGC-1-2, CG30122, disp, klar, CG4537, CDase, CG3226, Nedd4, Cyp9f3, Gs1l, CG34195, CG7668, HmgD,
pds5, Sce, CG31220, Cyp317a1, CG4281, CG10914, Tip60, Pax, Elp3, Bcs1, CG3803, Rad23, Dhpr, thr, puf, CG4949, pain, CG7694, eIF3j, Xpac, Aldh, CG18278, Orc2, timeout, SMC6,
CG12025, CG18508, norpA, tRNA:Lys-CTT-1-10, CG14860, Patsas, eco, CG31522, ais, CG32195, Aps, bif, Mnt, Sec31, CG9331, mms4, Vps26, msn, mdlc, lds, CG11970, Prosbeta3, Gclc, CG11808, CG17681,
rtv, CG7824, Mat89Ba, BthD, Zw10, CG8132, snoRNA:Me18S-G1952, Dhc64C, Adck5, RpS2, CG12237, lncRNA:CR43626, HP1b, CG34396, Prp5, Gp150, Rab8, Rbp1, PIG-O, nemy, Pi3K92E, lark, Tao, CG33626, ninaB,
CysRS-m, dUTPase, ND-18, FBgn0259979, lncRNA:CR44145, CG11601, ben, CG3036, FBgn0265180, Rpp14a, CG14982, CG40228, Dark, NFAT, CG12104, Semp1, Hrb27C, lncRNA:CR44632, CG9921, Lsp1alpha, Hml, CG42700, CG3638, dpr14, CG14400,
MCU, mir-982, lncRNA:CR43958, MICU3, Hmgcr, snoRNA:Me28S-A982a, wkd, Fit2, GstD9, EndoGI, hbt, CG11030, CG8468, CG11674, CG8679, Cwc25, CG3045, mib1, Ak6, Eo, tRNA:Ser-GCT-2-4, Vsp37A, Kul, nahoda, ND-B18,
CG10265, mRpS34, Crtc, shot, sfl, btn, lncRNA:CR43961, mRpL22, Arl5, CG42560, Acat1, stl, RpS15, CG31381, m-cup, RanBP3, CG3225, CG1603, Cdc45, phr, CG10344, CG44001, yrt, CG15861, Cul6,
Ars2, l(1)G0004, TTLL12, Adat1, CG31142, CG7900, su(r), CG43844, hry, Rab4, Ufc1, CG17230, CG7966, Rh3, lncRNA:CR44078, CG14200, CG9018, scat, Rack1, row, CG2767, eIF2beta, CG14434, TBC1D23, emc,
wash, Zasp52, wus, Sin3A, CG15387, lncRNA:CR43604, CG5388, viaf, CG15743, CG3420, CG15208, CG10077, GMF, RpS18, CG34149, eIF4G1, Syx17, CG43066, Fatp3, CG3739, CG5276, sip3, Mccc1, CG14043, CG14401,
CG9393, CG9304, CG5445, CG11563, Sans, ro, CG1738, CG9485, ATPsyndelta, unc, CG31041, tkv, CG18596, snoRNA:Me28S-A982b, Alp12, RpS20, Smug, CG14339, CG1271, Mst36Fa, rdog, sloth2, snoRNA:Me28S-A774a, Ilk, Dab,
CR43670, CG14321, Socs16D, Prp39, CycE, ND-51, Rox8, CG11562, CG16952, ZC3H3, Suv3, mRpL4, CG34345, CG5033, asRNA:CR45305, CG42699, eIF3k, LSm1, CG13560, mRpS9, Vps11, Syx6, coil, Creld, Atg18b,
scrib, Nxf3, VhaSFD, CG9213, CG42486, Trx2, CG45061, snoRNA:Or-CD11a, CG31928, CG15186, mRpL2, JhI-26, CG8003, step, CG7878, rig, CG31650, Wdr33, Polr2I, snoRNA:2R:9445205, Usp15-31, CG10257, Tg, Eglp1, Ttc19,
corolla, Ephrin, pes, CG8281, RhoGAPp190, fng, Ubi-p5E, ArfGAP1, CG31875, TTLL4B, Ibf2, CG33099, nudE, U3-55K, CG6465, CG3386, Myd88, Rbcn-3B, CG14322, Amt, ND-MWFE, mam, lncRNA:CR45187, Srp54k, snoRNA:Me28S-C2645c,
CG43345, Axud1, CG5674, CG33282, CG8004, CG15317, CG31735, Phae2, elgi, papi, superdeath, Vsx1, CG32679, Nf-YA, RNF220, CG31516, RpS9, Grip75, Sgf11, CG8388, Vap33, corto, Cip4, CG7791, LysRS,
Aduk, AGO3, Osi17, CG11737, phol, lncRNA:CR43656, Slob, CG9215, Usp47, CG15824, Rab27, CG10802, Cyp6u1, CG42391, Aef1, CG3603, Taf6, Mtch, CG17746, Pif1, CaMKII, CG6583, wts, CG17068, Rabex-5,
Hsp22, CG6409, cype, Prip, Lhr, phtf, Su(var)3-3, CG14135, pit, Exo70, Spt-I, Desat1, RpL18A, CG11413, CheB93a, pkaap, ssx, sws, Rap2l, tor, Acadvl, SecS, CG5114, CG13319, lncRNA:CR45201,
Atg1, CG5681, alpha-Cat, Bap55, r, Mondo, tsh, mRpS16, Pus7, Men-b, Zdhhc8, Gk1, CG4119, ND-49, SkpE, oxt, sced, CG42495, eIF3c, TpnC73F, asRNA:CR42254, mRpL52, mthl1, Mgat3, Spt6,
Uck, Hat1, E(Pc), VhaAC39-2, mip40, Srp68, MnM, ND-15, bisc, sbm, CG5986, Mettl2, asRNA:CR44029, mtd, CG32243, opm, RpS28a, lqf, FBgn0259234, p24-1, l(2)k09848, Psf3, CCT6, Hibch, SerRS-m,
Pka-R1, Exo84, snoRNA:Psi28S-2949, POSH, Rassf, Mtmr6, CG8668, CSN6, RpL3, SC35, CG2116, Sry-delta, CG14932, Tango10, Hel25E, apolpp, l(1)10Bb, tub, msps, Serinc, CG6686, CG17002, dlg1, NKAIN, Kebab,
betaTub56D, Lamtor5, tws, CG45049, CG15561, tos, mir-9381, Rpn3
